methylcobalamin deficiency type cblG
Homo sapiens, GenCC gene-disease validity submissions

Identifier: MONDO:0009609

Genes (1):
- MTR (5-methyltetrahydrofolate-homocysteine methyltransferase): definitive (autosomal recessive, ClinGen) PMID:8968736 PMID:9683607; strong (autosomal recessive, Labcorp Genetics (formerly Invitae)) PMID:9683607 PMID:12068375; supportive (autosomal recessive, Orphanet) PMID:20301503; definitive (autosomal recessive, G2P) PMID:8968736 PMID:8968737; 1 more
